Organism: Caenorhabditis elegans
Source: WormEnrichr library GO Molecular Function AutoRIF
Set type: genes linked to the term through PubMed papers that mention both

Genes (92):
- spe-9 (Sperm transmembrane protein 9)
- rab-5 (small monomeric GTPase)
- daf-16 (Forkhead box protein O)
- ced-1 (Cell death abnormality protein 1)
- rpt-6 (26S proteasome regulatory subunit 8)
- ubc-18 (Ubiquitin-conjugating enzyme E2 ubc-18)
- fog-3 (Anti-proliferative protein domain-containing protein)
- sma-1 (Spectrin beta chain)
- mex-3 (Growth-regulating factor;K Homology domain-containing protein)
- pgp-11 (P-GlycoProtein related)
- pgp-1 (Multidrug resistance protein pgp-1)
- pgp-2 (ABC-type xenobiotic transporter)
- flcn-1 (Folliculin;Folliculin DENN domain-containing protein;UDENN FLCN/SMCR8-type domain-containing protein)
- rab-35 (Ras-related protein Rab-35)
- glh-1 (ATP-dependent RNA helicase glh-1)
- tax-4 (Cyclic nucleotide-gated channel)
- tbc-10 (Rab-GAP TBC domain-containing protein)
- tra-2 (Sex-determining transformer protein 2)
- fbf-2 (Fem-3 mRNA-binding factor 2)
- unc-52 (Basement membrane proteoglycan;Basement membrane-specific heparan sulfate proteoglycan core protein;Ig-like domain-containing protein)
- mlt-3 (SAM domain-containing protein)
- spc-1 (Spectrin alpha chain)
- nekl-3 (Serine/threonine-protein kinase nekl-3)
- wago-4 (Argonaute protein wago-4)
- ced-5 (Dedicator of cytokinesis protein 1)
- lin-41 (Protein lin-41)
- mrpl-36 (Ribosomal protein)
- pdr-1 (E3 ubiquitin-protein ligase parkin;RBR-type E3 ubiquitin transferase;Ubiquitin-like domain-containing protein)
- mlt-4 (ANK_REP_REGION domain-containing protein)
- fust-1 (RNA-binding protein FUS)
- mex-6 (Zinc finger protein mex-6)
- dkf-1 (Serine/threonine-protein kinase dkf-1)
- mab-3 (Protein male abnormal 3)
- wapl-1 (WAPL domain-containing protein;Wings apart-like protein homolog 1)
- pgp-3 (Multidrug resistance protein pgp-3)
- ari-1.1 (E3 ubiquitin-protein ligase ari-1.1)
- fox-1 (Sex determination protein fox-1)
- pri-2 (DNA primase large subunit)
- mbk-2 (Dual specificity tyrosine-phosphorylation-regulated kinase mbk-2)
- adr-2 (Double-stranded RNA-specific adenosine deaminase adr-2)
- unc-70 (Spectrin beta chain)
- tax-2 (Cyclic nucleotide-binding domain-containing protein)
- rme-4 (UDENN domain-containing protein)
- gld-1 (Female germline-specific tumor suppressor gld-1)
- exc-7 (RRM domain-containing protein)
- ins-18 (INSulin related)
- skn-1 (BZIP domain-containing protein;Protein skinhead-1)
- mec-8 (RRM domain-containing protein)
- laf-1 (ATP-dependent RNA helicase laf-1)
- bli-1 (Cuticle collagen bli-1)
- htp-3 (HORMA domain-containing protein)
- fog-2 (F-box domain-containing protein)
- acr-19 (AcetylCholine Receptor)
- sid-3 (Tyrosine-protein kinase sid-3)
- fbf-1 (Fem-3 mRNA-binding factor 1)
- lev-11 (Levamisole resistant protein 11;Tropomyosin;Tropomyosin isoforms a/b/d/f;Tropomyosin isoforms c/e)
- daf-2 (Insulin-like receptor subunit beta;Protein kinase domain-containing protein;receptor protein-tyrosine kinase)
- sygl-1 (Ecdysone-induced protein 74EF)
- cdc-42 (Cell division control protein 42 homolog)
- mex-5 (Zinc finger protein mex-5)
- pos-1 (RNA-binding protein pos-1)
- epg-7 (Autophagy-related protein 11 C-terminal domain-containing protein)
- pgp-4 (P-GlycoProtein related)
- dpy-28 (Condensin complex subunit 1)
- alkb-8 (Fe2OG dioxygenase domain-containing protein)
- ced-2 (Cell death abnormality protein 2;SH3 domain-containing protein)
- pgp-12 (P-GlycoProtein related)
- nsy-1 (Mitogen-activated protein kinase kinase kinase nsy-1;mitogen-activated protein kinase kinase kinase)
- pri-1 (DNA primase small subunit)
- let-363 (Target of rapamycin homolog)
- sup-26 (RRM domain-containing protein)
- pab-1 (Polyadenylate-binding protein)
- puf-8 (PUM-HD domain-containing protein)
- sek-1 (Dual specificity mitogen-activated protein kinase kinase sek-1)
- hbl-1 (C2H2-type domain-containing protein;Hunchback-like protein)
- pgp-9 (P-GlycoProtein related)
- div-1 (DNA polymerase alpha subunit B)
- spe-42 (Dendritic cell-specific transmembrane protein-like domain-containing protein)
- atf-7 (Transcription factor atf-7)
- lin-42 (PAS domain-containing protein;Period protein homolog lin-42)
- nekl-2 (Serine/threonine-protein kinase nekl-2)
- unc-50 (Protein unc-50)
- mlt-2 (ANK_REP_REGION domain-containing protein)
- lgg-1 (Protein lgg-1)
- cgh-1 (ATP-dependent RNA helicase cgh-1)
- lin-12 (lin-12/Notch intracellular domain)
- smu-2 (Smu-2 suppressor of mec-8 and unc-52 protein)
- elt-2 (Transcription factor elt-2)
- lig-4 (DNA ligase IV)
- daf-11 (Receptor-type guanylate cyclase daf-11;guanylate cyclase)
- hlh-30 (Helix-loop-helix protein 30)
- ceh-18 (Homeobox protein ceh-18;POU domain protein)

Gene set: RNA binding (GO:0003723)
